Organism: Bos taurus
Source: Gene Ontology annotations
Aspect: molecular function
Evidence codes: IBA biological aspect of ancestor; IEA electronic annotation; ISS sequence or structural similarity

Genes annotated directly (4):
- MDH1: enables, IEA; ISS; IBA
- MDH1B: enables, IBA
- MDH2: enables, IEA; ISS; IBA
- PHGDH: enables, IEA

GO term: L-malate dehydrogenase (NAD+) activity
Catalysis of the reaction: (S)-malate + NAD+ = oxaloacetate + NADH + H+.
Identifier: GO:0030060
Synonyms: NAD-L-malate dehydrogenase activity
Parent terms: is a malate dehydrogenase activity; is a oxidoreductase activity, acting on the CH-OH group of donors, NAD or NADP as acceptor
